Phenotype: Verruciform xanthoma
Species: Homo sapiens
Database: Human Phenotype Ontology gene annotations
Description: A papillary or cauliflower-like growth characterized by the presence of foamy histiocytes within the elongated dermal papillae forms.
Identifier: HP:0031517
Parent terms: is a Xanthomatosis

Genes with this phenotype in their diseases (1):
- NSDHL (NAD(P) dependent 3-beta-hydroxysteroid dehydrogenase NSDHL): CHILD syndrome (ORPHA:139, frequent)
